# UFM1 ligase activity

Organism: Homo sapiens
Source: Gene Ontology annotations
Aspect: molecular function
Evidence codes: IDA direct assay; IEA electronic annotation; IMP mutant phenotype

Catalysis of the transfer of UFM1 to a substrate protein via the reaction X-UFM1 + S = X + S-UFM1, where X is either an E2 or E3 enzyme, the X-UFM1 linkage is a thioester bond, and the S-UFM1 linkage is an isopeptide bond between the C-terminal amino acid of UFM1 and the epsilon-amino group of lysine residues in the substrate.

Genes annotated directly (1):
- UFL1 (UFM1 specific ligase 1): enables, IDA PMID:20018847; IDA (has input RPL26) PMID:30626644; IDA (has input UFL1) PMID:30783677; IDA PMID:30886146; 13 more

Complexes and other annotated entities (1):
- UFM1 ribosome E3 ligase complex: enables, IDA PMID:36121123

Identifier: GO:0061666
Parent terms: is a ubiquitin-like protein ligase activity; is a UFM1 transferase activity
